Pathway: Tyrosinemia Type I
Species: Mus musculus
Database: PathWhiz, Enrichment Map gene sets
Identifier: PW000182
Note: members projected from human orthologs

Genes (15):
Comt, Maoa, Fah, Haao, Aldh3a1, Dct, Dbh, Pnmt, Ddc, Tyr, Mif, Gstz1, Aoc1, Got1, Hgd
